GO term: ornithine carbamoyltransferase inhibitor activity
Species: Saccharomyces cerevisiae S288C
Database: Gene Ontology annotations
Description: Binds to and stops, prevents, or reduces the activity of ornithine carbamoyltransferase.
Identifier: GO:0090369
Parent terms: is a enzyme inhibitor activity
Aspect: molecular function
Evidence codes: IDA direct assay; IMP mutant phenotype

Genes annotated directly (1):
- CAR1 (arginase): enables, IDA PMID:12679340; IMP PMID:12679340
